GO term: hypoxanthine phosphoribosyltransferase activity
Species: Aspergillus nidulans FGSC A4
Database: Gene Ontology annotations
Description: Catalysis of the reaction: IMP + diphosphate = hypoxanthine + 5-phospho-alpha-D-ribose 1-diphosphate.
Identifier: GO:0004422
Parent terms: is a purine phosphoribosyltransferase activity
Aspect: molecular function
Evidence codes: IBA biological aspect of ancestor; IEA electronic annotation

Genes annotated directly (1):
- ANIA_06993 (xanthine phosphoribosyltransferase): enables, IBA; IEA
